GO term: negative regulation of IRE1-mediated unfolded protein response
Species: Gallus gallus
Database: Gene Ontology annotations
Description: Any process that stops, prevents or reduces the frequency, rate or extent of the IRE1-mediated unfolded protein response.
Identifier: GO:1903895
Synonyms: down regulation of endoplasmic reticulum unfolded protein response; IRE1 signaling; down regulation of IRE1 branch of UPR; down regulation of IRE1-mediated unfolded protein response; down regulation of UPR signaling by IRE1 stress sensor; down-regulation of endoplasmic reticulum unfolded protein response; IRE1 signaling; down-regulation of IRE1 branch of UPR
Parent terms: is a negative regulation of endoplasmic reticulum unfolded protein response; is a regulation of IRE1-mediated unfolded protein response
Regulates: negatively regulates IRE1-mediated unfolded protein response
Aspect: biological process
Evidence codes: IBA biological aspect of ancestor; IEA electronic annotation; ISS sequence or structural similarity

Genes annotated directly (3):
- DDRGK1 (DDRGK domain containing 1): involved in, IBA; IEA
- HSPA5 (heat shock 70kDa protein 5 (glucose-regulated protein, 78kDa)): involved in, ISS
- UFL1 (UFM1 specific ligase 1): involved in, IEA; ISS
